Kinase: CDK9 (cyclin dependent kinase 9)
Species: Homo sapiens
Database: KEA3, STRING.bind library
Content: physical partners from STRING

Interacting proteins (187):
SKIC8, ELL, RPRD1A, CDK3, A1BG-AS1, CCNY, HSP90AA1, GTF2H2C, RPRD2, AFF3, AFF2, EAF1, HEXIM2, GTF2F2, RTF1, DDX21, TP53, WNT5A, ERCC2, CDK7, SP1, ICE2, CDC37, MEPCE, CDK11B,
MLLT1, SRSF2, ELOA, POU2F2, CTR9, CKS1B, UBE2A, LEO1, CCNE2, ERCC3, CCNT2, MAPK3, CDK4, GTF2E1, IWS1, SSRP1, STIP1, NELFA, TAB1, MAPK1, CCNQ, INTS10, ZNF639, FGFR1, ELOA2,
CDK15, CCNL1, CDK6, CTDP1, H2AC18, RBPJ, AFF4, TAF8, CKS2, ZMYM6, SNAPC2, POLR2H, NELFB, RPRD1B, ICE1, ELL3, SUPT4H1, CDC73, INTS8, POLR2I, CCNA1, TCEA1, GATA2, GTF2H4, INTS13,
GTF2B, CCNE1, GATA4, FKBP5, GATA1, POLR2B, AFF1, RUNX1, CCND1, INTS9, INTS2, ELOB, INTS1, CCNA2, MNAT1, INTS7, TEN1-CDK3, SUPT5H, CCNL2, CDK1, PAF1, HEXIM1, TAF6, INTS3, GTF2A1,
MED23, SNAPC4, POLR2A, CDK20, STAT3, POLR2K, IKZF1, GTF2H3, TBPL2, SNAPC3, ZNF143, RBM8A, ELL2, CCNT1, NELFE, H2AC20, DDX56, GTF2A2, ESR1, GTF2H5, CDK10, TAF13, AIP, INTS11, FGFR4,
POLR2E, PHAX, CDKN2D, POLR2F, INTS12, SRRT, HNRNPK, CCND3, CDKN1A, HSP90AB1, BRD4, GTF2H2, INTS14, SNAPC5, ELOA3DP, BRDT, MMS19, INTS6, CDK13, POU2F1, TCEA2, CCNC, POLR2D, HSPA1A, ELOA3P,
SUPT16H, BCCIP, NABP2, CDK2, GTF2H1, INTS4, NCBP2, LARP7, CCND2, MLLT3, POLR2L, SUPT6H, INTS5, GTF2E2, SNAPC1, POLR2G, ELOC, CCNB1, CCNH, RPAP2, ZC3H8, POLR2C, TAF11, CCNK, AR,
CDK12, MYC, NCBP1, CDK14, NELFCD, POLR2J, ALAS2, GTF2F1, TBP, EAF2, NABP1, TAF5
